Gene list: Intrahepatic Cholangiocarcinoma
Species: Homo sapiens
Database: Enrichr library DisGeNET
Set type: genes associated with a disease
Resource: https://www.disgenet.org

Genes (176):
ABCB1, AFP, AGR3, AKT1, ALB, APC, ARAF, ARG1, ARID1A, ASPH, BAP1, BAX, BCL2, BECN1, BGN, BMI1, BRAF, CA10, CAPNS1, CAT, CCAT1, CCND1, CCR2, CD274, CDH1,
CDKN1A, CDKN2A, CEACAM6, CISH, CKAP4, CLDN4, COMMD3-BMI1, COXFA4L3, CRP, CUL4A, CXCL12, CXCL5, CXCR4, CYBA, DAPK1, DECR1, DMBT1, DNMT1, EBAG9, EGFR, ERBB2, ESRRB, F2RL1, FGFR2, FHIT,
FSCN1, GAB1, GNAS, GRB2, GSTP1, HDAC1, HGF, HIF1A, HLA-B, HLA-DRB1, HMGB1, IDH1, IDH2, IL10, IL6, IMP3, ITGB3, KDR, KMT2C, KRAS, L1CAM, LCN2, MACC1, MDM2, MIR146A,
MIR152, MIR191, MIR200C, MIR204, MIR21, MIR214, MIR223, MIR376C, MIR590, MIR605, MLH1, MMP9, MMRN1, MOB1A, MOB4, MSH2, MSLN, MTHFR, MUC1, MUC2, MUC4, MUC5AC, NBN, NES, NEUROG1,
NLRP2, NOS2, NOTCH1, NR1I2, NRAS, PBRM1, PCYT1A, PDLIM7, PDXP, PEG3, PIK3CA, PIK3CB, PIK3CD, PIK3CG, PLG, PPARA, PPHLN1, PRKACA, PRKACB, PRSS1, PSMD10, PTEN, PTGS2, PTK7, PTPN14,
PTPN3, RAD51, RAD51AP1, RASSF1, RBM45, RBP1, REG1A, RNF43, ROBO1, ROBO2, ROS1, S100A1, S100A11, S100B, SDC1, SGMS1, SLC12A9, SLC22A3, SLC52A1, SLC5A5, SLC7A5, SLIT2, SMAD4, SMUG1, SPARC,
SPINK1, SPP1, SSX4, SSX4B, STAT3, STK11, STYK1, TEP1, TERT, TET1, TFDP1, TFF1, TFPI2, TGFB2, TGFBI, TNFSF10, TP53, TPM1, UGT2B11, VDR, VEGFA, VEGFC, VIM, WWOX, YAP1,
ZC3H12A
